# hereditary lymphedema IC

Organism: Mus musculus
Source: Alliance of Genome Resources disease annotations
Evidence codes: IEA electronic annotation

A hereditary lymphedema characterized by autosomal dominant inheritance that has material basis in mutation in the GJC2 gene on chromosome 1q42.

Associated genes (1):
- Gjc2 (gap junction protein, gamma 2): implicated via orthology, IEA based on GJC2 (Hsa)

Identifier: DOID:0070208
Synonyms: LMPH1C; LYMPHATIC MALFORMATION 3
Parent terms: is a hereditary lymphedema; is a autosomal dominant disease
